GO term: inner acrosomal membrane
Species: Macaca mulatta
Database: Gene Ontology annotations
Description: The acrosomal membrane region that underlies the acrosomal vesicle and is located toward the sperm nucleus. This region is responsible for molecular interactions allowing the sperm to penetrate the zona pellucida and fuses with the egg plasma membrane.
Identifier: GO:0002079
Parent terms: is a cytoplasmic vesicle membrane; part of acrosomal membrane
Aspect: cellular component
Evidence codes: IBA biological aspect of ancestor; IEA electronic annotation

Genes annotated directly (4):
- SPACA4 (sperm acrosome associated 4): located in, IEA
- CD46 (CD46 molecule): located in, IEA
- EQTN (equatorin): is active in, IBA
- TMEM190 (transmembrane protein 190): located in, IEA | is active in, IBA
